Organism: Homo sapiens
Source: ChIP-Atlas target genes
Method: ChIP-seq peaks within 1 kb of the transcription start site, averaged over public experiments; at most 1,000 genes are listed

Genes ranked by mean peak score (1000):
NPAS4, XKR7, AP4E1, IFI30, IQSEC3, EPS8L3, CA5A, FLYWCH2, MTRNR2L2, HTR5A, CELSR3, RAB37, JOSD1, BRIP1, MTRNR2L8, GLRA1, L1CAM, CPLX2, ADRM1, MKRN1, FYB2, B4GALT3, CCDC50, EPHA10, CLIC1,
RANBP3, BARHL1, CHGB, DGAT1, SNAP25, SREBF1, CYB5A, ITGAV, AGMAT, CPHXL, UNC80, GDAP1L1, ZNF26, CRK, CDK5RAP1, SLC12A5, POLR2J3, EHD4, LHFPL5, CRTAP, RABIF, AIFM2, SPDL1, NPPB, TIGD1,
EIF4E2, MAPK8IP2, HES3, MTMR4, NRSN1, CCDC92B, TM4SF5, USPL1, HMGB1, IPO4, GRM1, CFAP126, CDIP1, PLEKHM3, SST, KDM3A, HPCA, ZCCHC3, ERCC5, TMEM250, PGC, CDC16, FAM227B, DTWD1, NME1-NME2,
NME1, TLE7, TMEM131, GCFC2, CHRM4, ANK1, PRMT5, TACO1, TMEM181, LEMD3, NGEF, NRL, DCAF11, STMN3, SMIM8, SCGN, DCAF7, NTSR2, PIK3R3, VGF, CCDC174, TTC1, MMP24, PSMF1, ABCC6,
STX16, PTPRN, SLC45A4, ODC1, SLC39A3, HDAC2, PARG, TMPRSS6, VIL1, RBM28, KATNA1, GTF3C3, SLC7A6OS, PRMT7, WDR74, ZNF155, TMEM242, TIMM10B, SCRT1, ARFIP2, WDR36, NUF2, DDX1, ORM1, PPP1R3C,
VWC2L, PDE1C, MFF, TIMM23, DENND5B, ANKRD36, SLC16A3, RABGGTA, MED23, MIA2, XPC, LSM3, CYB5R4, MTF2, KDM5A, CCDC77, SQSTM1, RNF103, COX16, DTD2, YWHAB, TCAF1, RMND5A, SCAMP5, PRR19,
PAFAH1B3, MMADHC, TMEM101, HEMK2, EIF5A2, RFC1, CCDC107, INTS12, GSTCD, DCP1A, NSUN5, IRF9, OPA1, TEFM, HYCC1, RPL27, PEX3, HMGA1, ADAT2, NEURL2, DNAJC6, CTSA, PMS2, AIMP2, DCAF10,
MRPL44, CPPED1, PURA, NDUFAF5, HS3ST2, ESF1, BAIAP2, EVI5, SSBP1, GAMT, CHRNB2, ANKRD36C, SF3B6, FAM228B, SCAND1, MRPL39, ITFG2, CBS, AAR2, COPS7B, UBE2D3, IFT56, HBQ1, NFRKB, STX18,
OGDHL, MTIF2, NOC3L, AATF, UTP11, IDH3B, PTPRS, IL17RC, SLC22A23, KLF11, CSTF1, AURKA, LRRC59, DHRS4, PEX6, CHGA, SNRPB2, TINF2, PSMD3, KANSL3, CYP4F11, AQP11, SF3A3, MRPL58, FAAH,
ACTR10, TOP3B, TATDN3, PMVK, NSL1, IKZF3, RAD54L2, KCNH6, AP3S2, DRG2, ATG10, ZFYVE27, TIGD4, NDUFAF1, ARFIP1, PDHB, PCNA, SRRM3, KCNK12, CHD1, CENPA, TJAP1, SMG8, CMTR2, SLC25A21,
RSPH3, TRIP4, ZNF473, VRK3, BMS1, RNASEH1, TVP23B, TRIM15, TMEM98, SNRPB, SLC25A10, AURKAIP1, STAT3, SOX12, SPOP, H4C12, SGTA, SRP19, RBM45, MNAT1, GPR6, STK25, CCNL1, SVOP, MRPL21,
IGHMBP2, ANKAR, PKP4, NPRL2, CYB561D2, UBE2Q1, ATIC, NCOA3, NALF2, VPS25, G6PC3, TSLIG3B, NDUFA12, MRPL38, TRIM74, MRPL3, USP43, TMEM186, PMM2, INTS5, FRA10AC1, USP14, CASC3, SPNS1, SLC44A1,
HEATR5A, ORM2, CCNC, RPS7, TTI2, SCG3, SKIC3, ARSK, SEC14L1, ABCA3, ZNF165, GALNT10, CDCA7, ANKS4B, ZCCHC7, PLEKHG6, GINS1, NOL3, GPR78, NEU4, CRH, HARS2, HARS1, NID1, TGIF1,
FANCL, RBBP5, NUP107, ATAD2B, SMARCD2, UCKL1, SNTG1, RPL31, PKLR, H4C15, H4C14, TRMT6, MCM8, ZNF219, SRARP, GJA10, C5orf24, UBA52, HECTD1, CALM1, RAP1GAP, GOT2, TM9SF1, SEZ6, GRM2,
ZKSCAN8, ZNF621, TOR1AIP1, PLD3, EPM2A, AKAP19, C19orf47, CPNE4, CCDC59, ZNF337, POLDIP3, AIP, DNAJC11, ZBTB45, RNF149, TK1, SLC33A1, POLR3E, ARL6IP1, AARS2, SAYSD1, ZKSCAN2, TPH2, SLC35A3, PSMA6,
TBC1D19, RNF130, PRADC1, EPS8, CCT7, SORT1, SAR1B, RPL37, MARCHF7, WDR48, TBC1D13, SCN11A, RTEL1, CCAR2, PET117, NDUFS7, KAT14, CAPRIN2, SEC23A, NPDC1, PDE4C, NDUFS3, KBTBD4, PCID2, MDP1,
DCPS, CUL4A, TNFRSF10B, PABPN1, OXA1L, GINS3, CRLS1, ALG10B, TMA16, RBM34, RALGAPA1, ZZEF1, CYB5D2, SDHAF3, WDR11, SUPT7L, SLC4A1AP, SLC24A1, INTS14, DPY30, C17orf75, NAGK, ESYT3, CYBRD1, METTL9,
GSTA4, G2E3, DIABLO, DNMT3A, SDE2, CEP295, OPRM1, MRPS23, LONP2, LDAH, DPY19L4, ABCC11, TOMM5, GLTPD2, AQR, OSBPL8, MOB4, DHRS2, SCFD1, SARDH, RPS6, CCDC88A, ZC3H18, S100A8, PCGF6,
H4C11, DSTYK, CTXN2, EFCAB13, RETSAT, CNPY3, TEX14, RAD51C, HPCAL1, CTNNB1, ZNF846, EXOC2, P4HA1, USP4, SRP54, NSFL1C, LRP2BP, ANKRD37, ZNF843, VTA1, SLC25A51, NMBR, H4C3, SIRT4, MAP2K5,
DHDDS, CES2, ACSL6, VRK2, TSPAN10, TSFM, NPLOC4, TRAPPC6B, RPL10A, C12orf57, ACAD9, ABHD12, SLBP, NABP1, WASHC2C, TSR1, SGSM2, FMNL3, EZH1, SPRYD4, PGRMC2, FAHD2A, COPS8, ADGRG3, RHOB,
MITD1, DDX56, MFAP3, FAM114A2, NMS, LOC112694756, LATS1, IFT38, MRPL53, FUS, COMMD2, TRPM7, TUBGCP3, ZNF232, SLC51B, RUVBL1, PGBD5, EEFSEC, UQCC1, GTF2H2C_2, FAM133B, NFAT5, RUSF1, MRPL12, MANBAL,
ZC3HC1, ZBTB4, SGO2, POLR2A, NOL7, NEK2, EBPL, PTDSS1, NHLRC1, MTERF3, ZC3H6, RPS15, ANKRD40, SHF, NFATC3, JRK, HMGN4, DNAJC2, CCDC6, ALKBH2, YJU2, GNB2, EIF2D, CX3CL1, AKAP1,
KIF16B, SDCBP2, HDAC4, ENPP7, SULT1A4, SULT1A3, SOD2, RPL38, MRPS31, LCLAT1, GOLGA8A, F7, NHEJ1, MRPL1, CEP135, WTAP, ZNF827, TOR1A, KPNA5, ICAM1, CACYBP, KPNB1, HP, EIF3CL, EIF3C,
AP3B2, TMEM106B, SLC26A1, MRPS16, MPHOSPH10, MCEE, HTR1A, GBA1, AP3S1, ZNF292, SPAG4, H4C4, EXD2, ZNF529, VPS72, UTS2R, RAB5IF, PRC1, OSGEPL1, ARPC1A, ZC3H7A, TMEM14B, GGNBP2, TOMM22, SLC37A4,
RPS29, GTF2H2C, CERS6, ZSCAN12, SEC24A, ISOC1, GPATCH4, CILK1, TCFL5, EBAG9, DNAJB12, ZHX1-C8orf76, ZHX1, MEST, AHCY, UNC13A, MC1R, LRRC37A3, FOXJ3, BRMS1L, XRN2, SMIM26, MRPL17, IL7, GTF2H2,
MAN2C1, ZNF23, RANBP2, ARMC5, IARS1, E2F6, CWC25, EAPP, EPCIP, AGL, THADA, SEZ6L2, C10orf88, ATP5MC3, ASPHD1, ALG1, ZNF391, TMEM222, NUFIP2, NR1D1, NDUFC2-KCTD14, NDUFC2, HBS1L, DYNLT2, SNRPD1,
SLC35D1, SCG2, JAML, ESCO1, ERMARD, XYLB, MIPOL1, CITED2, CFL2, RPL37A, TSEN15, TRIAP1, INO80C, F10, COIL, C1QBP, STRADA, PAQR4, BUD13, UMPS, KDM1A, HNRNPA1L2, DUS2, DDX28, CRBN,
TPK1, NUS1, BFSP1, ZNF184, UFL1, PLS1, PELATON, MSL2, ZNFX1, SRSF5, NET1, MST1, HINT1, FLOT1, FBLN7, ERLEC1, ASB3, SLX1B, SLX1A, DDX41, DAGLB, CZIB, BOLA2B, BOLA2, ADGRG1,
UBR2, TANK, OSER1, NUP62, MIS18BP1, IL4I1, EIF1AD, BANF1, ATF5, UTP3, RTTN, PRKDC, MYH7B, MRPS18C, MCM4, HELQ, GSS, TAF11, GORASP2, TDP2, GPR158, FGFBP3, EIF3B, ACOT13, TSSK6,
TRIM26, TIGD2, SETD6, POLR3G, PNPT1, PIP4P1, PIGF, NDUFA13, MBLAC2, CRIPT, SLC25A3, RBM18, RAD50, POLR2C, NAA20, MRRF, EEF2K, C19orf53, UGGT1, TMSB10, TM9SF4, REXO4, PRLHR, PITRM1, DAXX,
SMPD3, PSMD9, HPD, GPCPD1, AK2, ZNF451, BLOC1S6, ADSS2, VPS16, TOB2, THNSL1, PSMD7, PCED1A, MRPL45, MRPL40, MRPL19, HIRA, WDFY1, TCIRG1, SRSF2, MFSD11, MESP1, GNG4, CLVS1, SUGCT,
R3HCC1, NXF1, MPLKIP, ANO10, ABHD5, TTC4, SRSF1, RPL5, KCTD5, HEBP2, FASTKD1, TOMM34, RMDN2, LAMTOR5, ANO6, VNN3P, TMEM167B, TMEM14A, PYURF, PIGY, NDUFB7, LTV1, HERC3, EFTUD2, DSP,
DDX19A, DNAAF19, BIRC6, TRMT11, SLC25A13, NIT2, ATP5MC2, PRR3, NOP14, HAAO, GRK4, GNL1, DUS1L, CYP20A1, APOA2, ACAT2, RNF24, ZNF501, VAMP5, TRIM44, RAB17, LAMP1, GADD45B, ASF1A, UNC13D,
SNX5, MGME1, DNAJB2, WASHC4, UCHL3, MRPS15, FBXL17, COMMD6, ATP6V1B2, ALDH3A2, ZNF808, KAT5, CPNE9, AVPI1, ATXN7L2, ACVR2B, SURF6, SMG5, SCAF11, NCOA5, APOB, ZNF461, XRCC5, SRSF6, SCAPER,
BEND6, WDR41, SLC30A6, MTO1, MLXIP, METTL3, GOSR1, CAAP1, WBP2, THUMPD1, SNF8, SNAP47, RBM12, LDLRAD4, JMJD4, HAL, CPNE1, COG7, ZSCAN16, RPL6, P2RY8, NOL11, NCOA7, FRG1, C3orf86P,
TRMT61B, NFKBIA, MAPK14, HINT3, GSTK1, FBXO7, FABP1, ERLIN2, DHRS4L2, DDX18, YARS1, TBCD, SLC6A5, S100PBP, GID8, DIDO1, COPS4, COASY, ZER1, TMEM68, TGS1, PIGK, PCK1, NUP205, DNAJC25-GNG10,
DNAJC25, SMC3, NUP54, NUP153, AMOTL2, UNC50, RRP9, PTP4A2, PCDHB2, PARP3, PALB2, EXOSC6, DCTN5, COA5, NDUFAB1, NANP, HMGCS1, ARFGEF2, TAF3, SGF29, HSD17B11, APMAP, ZNF343, TUBE1, SAAL1,
RBBP9, FAM229B, ETFDH, ERCC6L2, CNTRL, C5, C4orf46, BLOC1S5, ARSB, RPS27L, NGDN, LDHA, H4C8, DHX8, CNPPD1, ZBTB40, VPS52, SYP, STAT6, SMIM5, RPS18, RARS1, PTPN4, PREPL, CFAP20,
CAMKMT, TTI1, TTC32, RWDD1, RPRD1B, GALK2, FAM177A1, SF3B5, SEC22B, PYGB, LSG1, TOB1, PTPRA, LMCD1, IQGAP2, EEF1AKMT4-ECE2, EEF1AKMT4, DMAP1, ATP5MF-PTCD1, ATP5MF, AP1AR, ALG3, ALG10, NDUFA6, MZT1,
MTERF1, LEO1, BORA, BNIP1, ARPP19, USP42, KIAA1586, IL1RN, ZNF84, XKR9, TTC21B, SRSF11, SLC25A16, RRP7A, RPL29, POLR1H, PAFAH2, LRRC40, LACTB2, FAM120B, CYB5R3, ASXL2, VPS29, RAD9B, PRRG2

Factor: ZNF264 (zinc finger protein 264)
